SIX6
Homo sapiens, miEAA, miRTarBase mature

microRNAs (19):
hsa-miR-1250-3p, hsa-miR-130b-5p, hsa-miR-153-5p, hsa-miR-181a-5p, hsa-miR-335-5p, hsa-miR-3665, hsa-miR-4778-3p, hsa-miR-579-3p, hsa-miR-6511b-5p, hsa-miR-6516-5p, hsa-miR-657, hsa-miR-664b-3p, hsa-miR-6795-3p, hsa-miR-6811-5p, hsa-miR-6826-3p, hsa-miR-6870-3p, hsa-miR-6875-3p, hsa-miR-6887-3p, hsa-miR-6895-3p
